# BHLHE40

Organism: Homo sapiens
Source: miEAA, miRTarBase mature

microRNAs (34):
- hsa-miR-4469
- hsa-miR-454-3p
- hsa-miR-941
- hsa-miR-6749-3p
- hsa-miR-195-5p
- hsa-miR-6784-5p
- hsa-miR-5187-3p
- hsa-miR-6750-5p
- hsa-miR-4643
- hsa-miR-329-3p
- hsa-miR-6764-5p
- hsa-miR-7113-5p
- hsa-miR-4667-3p
- hsa-miR-8485
- hsa-miR-6822-5p
- hsa-miR-3140-5p
- hsa-miR-1915-3p
- hsa-miR-4471
- hsa-miR-603
- hsa-miR-15b-5p
- hsa-miR-374a-5p
- hsa-miR-3620-3p
- hsa-miR-767-3p
- hsa-miR-4686
- hsa-miR-3941
- hsa-miR-15a-5p
- hsa-miR-1470
- hsa-miR-483-3p
- hsa-miR-335-5p
- hsa-miR-6828-3p
- hsa-miR-8059
- hsa-miR-362-3p
- hsa-miR-345-3p
- hsa-miR-16-5p
